# SMN complex

Organism: Candida albicans SC5314
Source: Gene Ontology annotations
Aspect: cellular component
Evidence codes: IBA biological aspect of ancestor

A protein complex that contains the survival motor neuron (SMN) protein and at least eight additional integral components, including the Gemin2-8 and Unrip proteins; the complex is found in the cytoplasm and in nuclear Gems, and is involved in spliceosomal snRNP assembly in the cytoplasm and in pre-mRNA splicing in the nucleus.

Genes annotated directly (1):
- CAALFM_C601200WA (uncharacterized protein): part of, IBA

Identifier: GO:0032797
Synonyms: SMN core complex; survival motor neuron complex
Parent terms: is a Sm-like protein family complex; part of SMN-Sm protein complex
